combined oxidative phosphorylation deficiency 54
Rattus norvegicus, Rat Genome Database disease ontology annotations

A combined oxidative phosphorylation deficiency that has material basis in homozygous or compound heterozygous mutation in the PRORP gene on chromosome 14q13.

Identifier: DOID:0070427
Synonyms: COXPD54; PRORP-RELATED CONDITION
Parent terms: is a autosomal recessive disease; is a combined oxidative phosphorylation deficiency
Evidence codes: ISO sequence orthology

Genes annotated directly (1):
- Prorp (protein only RNase P catalytic subunit): ISO from OMIM
